Organism: Homo sapiens
Source: Alliance of Genome Resources disease annotations
Evidence codes: IAGP association of genotype and phenotype

Associated genes (1):
- CAMK2G (calcium/calmodulin dependent protein kinase II gamma): implicated, IAGP

Disease: autosomal dominant intellectual developmental disorder 59
An autosomal dominant intellectual developmental disorder that has material basis in heterozygous mutation in the CAMK2G gene on chromosome 10q22.
Identifier: DOID:0061033
Synonyms: autosomal dominant mental retardation 59; intellectual developmental disorder 59; MRD59
Parent terms: is a autosomal dominant intellectual developmental disorder
